microRNA set: lactate biosynthetic process (GO:0019249)
Species: Mus musculus
Database: miEAA, GO Annotations indirect mature

microRNAs (1):
- mmu-miR-149-5p
